Transient receptor potential cation channel V4 (TRPV4)
Therapeutic Target Database, clinical trial target

Gene: TRPV4
Synonyms: Vanilloid receptor-related osmotically-activated channel; Vanilloid receptor-like protein 2; Vanilloid receptor-like channel 2; VROAC; VRL2; VRL-2; VR-OAC; TrpV4; Transient receptor potential protein 12; Transient receptor potential cation channel subfamily V member 4; TRP12; Osm-9-like TRP channel 4; OTRPC4
Class: Transient receptor potential catioin channel
Function: Non-selective calcium permeant cation channel involved in osmotic sensitivity and mechanosensitivity. Activation by exposure to hypotonicity within the physiological range exhibits an outward rectification. Also activated by heat, low pH, citrate and phorbol esters. Increase of intracellular Ca(2+) potentiates currents. Channel activity seems to be regulated by a calmodulin-dependent mechanism with a negative feedback mechanism. Promotes cell-cell junction formation in skin keratinocytes and plays an important role in the formation and/or maintenance of functional intercellular barriers (By similarity). Acts as a regulator of intracellular Ca(2+) in synoviocytes. Plays an obligatory role as a molecular component in the nonselective cation channel activation induced by 4-alpha-phorbol 12,13-didecanoate and hypotonic stimulation in synoviocytes and also regulates production of IL-8. Together with PKD2, forms mechano- and thermosensitive channels in cilium. Negatively regulates expression of PPARGC1A, UCP1, oxidative metabolism and respiration in adipocytes (By similarity). Regulates expression of chemokines and cytokines related to proinflammatory pathway in adipocytes (By similarity). Together with AQP5, controls regulatory volume decrease in salivary epithelial cells (By similarity). Required for normal development and maintenance of bone and cartilage.

Drugs by highest clinical status
Phase 2: GSK2798745 (antagonist); phorbol 12-myristate 13-acetate (activator)
Investigative: bisandrographolide (activator); GSK1016790A (activator); GSK2193874 (blocker (channel blocker)); RN1734 (blocker (channel blocker)); 4alpha-PDD (activator); RN1747 (activator); HC067047 (blocker (channel blocker)); 5,6-epoxyeicosatrienoic acid (activator); 4alpha-PDH (activator); 5'-iodoresiniferatoxin (inhibitor); 4-Pyridin-2-yl-piperazine-1-carboxylic acid amide (inhibitor); Pyrrolidin-1-yl-thiourea (inhibitor); CAPSAZEPINE (inhibitor); SC-0030 (inhibitor); citric acid (activator)
